GO term: regulation of cell-cell adhesion
Species: Mus musculus
Database: Gene Ontology annotations
Description: Any process that modulates the frequency, rate or extent of attachment of a cell to another cell.
Identifier: GO:0022407
Parent terms: is a regulation of cell adhesion
Regulates: regulates cell-cell adhesion
Child terms with annotated genes: negative regulation of cell-cell adhesion (219); positive regulation of cell-cell adhesion (339); regulation of cell-cell adhesion mediated by integrin (13); regulation of homotypic cell-cell adhesion (42); regulation of heterotypic cell-cell adhesion (23); regulation of calcium-dependent cell-cell adhesion (1); regulation of calcium-independent cell-cell adhesion (2); regulation of cell-cell adhesion involved in gastrulation (11); regulation of synaptic membrane adhesion (7); regulation of leukocyte cell-cell adhesion (393); regulation of homophilic cell adhesion (4); regulation of cell-cell adhesion mediated by cadherin (19)
Aspect: biological process
Further genes annotated only to more specific terms: 506
Evidence codes: IBA biological aspect of ancestor; IDA direct assay; IEA electronic annotation; IMP mutant phenotype; ISO sequence orthology; ISS sequence or structural similarity

Genes annotated directly (19):
- Adam8 (a disintegrin and metallopeptidase domain 8): involved in, ISS; IBA; ISO
- Cd24a (CD24a antigen): acts upstream of or within, IDA PMID:8117278 | involved in, IBA
- Celsr2 (cadherin, EGF LAG seven-pass G-type receptor 2): involved in, ISO
- Efna5 (ephrin A5): involved in, IDA PMID:11089974; IBA; IEA; ISO
- Epha3 (Eph receptor A3): involved in, ISO
- Epha7 (Eph receptor A7): involved in, IDA PMID:11089974
- Ephb3 (Eph receptor B3): involved in, ISS; IEA; ISO
- Fut7 (fucosyltransferase 7): involved in, ISS; ISO
- Itgal (integrin alpha L): acts upstream of or within, IDA PMID:8117278
- Lef1 (lymphoid enhancer binding factor 1): acts upstream of or within, IMP PMID:19154719
- Mink1 (misshapen-like kinase 1 (zebrafish)): involved in, IEA; ISO
- Nrarp (Notch-regulated ankyrin repeat protein): acts upstream of or within, IMP PMID:19154719; ISS PMID:19154719
- Pkhd1 (polycystic kidney and hepatic disease 1): involved in, ISS
- Podxl (podocalyxin-like): involved in, IEA
- Rap1gap (Rap1 GTPase-activating protein): involved in, IBA
- Sfn (stratifin): involved in, ISS; IEA; ISO
- Src (src proto-oncogene, non-receptor tyrosine kinase): involved in, IEA; ISO
- Wnt4 (WNT family member 4): acts upstream of or within, IMP PMID:20106871
- Zdhhc2 (zinc finger, DHHC domain containing 2): involved in, ISS; IEA; ISO
